GO Biological Process Annotations 2015
Organism: Homo sapiens
Source: Harmonizome

pyrimidine deoxyribonucleotide biosynthetic process: CMPK1, CMPK2, DTYMK, DUT, TBPL1, TYMS
  The chemical reactions and pathways resulting in the formation of a pyrimidine deoxyribonucleotide, a compound consisting of nucleoside (a pyrimidine base linked to a deoxyribose sugar) esterified with a phosphate group at either the 3' or 5'-hydroxyl group of the sugar. (Gene Ontology, GO_0009221)
neural fold bending: LUZP1
  The morphogenesis of the neural fold elevations that results in the movement of the tips of the elevations towards each other in order to fuse. (Gene Ontology, GO_0021503)
parathyroid hormone secretion: GATA3
  The regulated release of parathyroid hormone into the circulatory system. (Gene Ontology, GO_0035898)
smooth muscle hyperplasia: HMOX1, NOS3
  A process, occurring in smooth muscle, in which there is an increase in cell number by cell division, often leading to an increase in the size of an organ. (Gene Ontology, GO_0014806)
subpallium neuron fate commitment: ASCL1, GSX2
  The process in which in the subpallium, the developmental fate of a cell becomes restricted such that it will develop into a neuron. The subpallium is the base region of the telencephalon. (Gene Ontology, GO_0060163)
negative regulation of plasminogen activation: CPB2, SERPINE1, SERPINE2, SERPINF2, THBS1
  Any process that decreases the rate, frequency or extent of plasminogen activation. Plasminogen activation is the process in which plasminogen is processed to plasmin. (Gene Ontology, GO_0010757)
eye pigment biosynthetic process: AP3D1, GPR143, OCA2, TYR
  The chemical reactions and pathways resulting in the formation of eye pigments, any general or particular coloring matter in living organisms, found or utilized in the eye. (Gene Ontology, GO_0006726)
positive regulation of response to alcohol: CYP27B1, LANCL2, SNW1
  Any process that activates or increases the frequency, rate or extent of response to alcohol. (Gene Ontology, GO_1901421)
spindle localization: ACTR2, ACTR3, WASL
  Any process in which is the spindle is transported to, and/or maintained in, a specific location. (Gene Ontology, GO_0051653)
trna catabolic process: EXOSC2, EXOSC3, POP1
  The chemical reactions and pathways resulting in the breakdown of tRNA, transfer RNA, a class of relatively small RNA molecules responsible for mediating the insertion of amino acids into the sequence of nascent polypeptide chains during protein synthesis. (Gene Ontology, GO_0016078)
positive regulation of cellular glucuronidation: PRKCE
  Any process that activates or increases the frequency, rate or extent of cellular glucuronidation. (Gene Ontology, GO_2001031)
pyrimidine nucleoside diphosphate biosynthetic process: CMPK1, CMPK2, DTYMK
  The chemical reactions and pathways resulting in the formation of pyrimidine nucleoside diphosphate, a compound consisting of a pyrimidine base linked to a ribose or deoxyribose sugar esterified with diphosphate on the sugar. (Gene Ontology, GO_0009139)
sperm individualization: SPEM1
  The resolution of the male germline syncytium or cyst into individual gametes by packaging each spermatid into its own plasma membrane. (Gene Ontology, GO_0007291)
mast cell differentiation: GATA3, KIT, PIK3CD
  The process in which a relatively unspecialized myeloid precursor cell acquires the specialized features of a mast cell. A mast cell is a cell that is found in almost all tissues containing numerous basophilic granules and capable of releasing large amounts of histamine and heparin upon activation. (Gene Ontology, GO_0060374)
regulation of rap protein signal transduction: KIF14, TIMP2
  Any process that modulates the frequency, rate or extent of Rap protein signal transduction. (Gene Ontology, GO_0032487)
glycosylceramide catabolic process: GALC, GBA1, GBA2, GBA3, GLA, NAGA
  The chemical reactions and pathways resulting in the breakdown of glycosylceramides, any compound formed by the replacement of the glycosidic hydroxyl group of a cyclic form of a monosaccharide (or derivative) by a ceramide group. (Gene Ontology, GO_0046477)
triglyceride transport: APOH, CETP, VAMP7
  The directed movement of triglyceride into, out of or within a cell, or between cells, by means of some agent such as a transporter or pore. Triglycerides are important components of plant oils, animal fats and animal plasma lipoproteins. (Gene Ontology, GO_0034197)
embryonic heart tube formation: HAND1
  The process that gives rise to the embryonic heart tube. This process pertains to the initial formation of a structure from unspecified parts. The embryonic heart tube is an epithelial tube that will give rise to the mature heart. (Gene Ontology, GO_0003144)
regulation of collagen catabolic process: CST3, FAP, ITGB1
  Any process that modulates the rate, frequency or extent of collagen catabolism. Collagen catabolism is the proteolytic chemical reactions and pathways resulting in the breakdown of collagen in the extracellular matrix. (Gene Ontology, GO_0010710)
avoidance of host defenses: EIF2AK2, SMAD3, TGFB1
  Any process, either constitutive or induced, by which an organism evades, suppresses or tolerates the effects of its host organism's defense(s). Host defenses may be induced by the presence of the organism or may be preformed (e.g. physical barriers). The host is defined as the larger of the organisms involved in a symbiotic interaction. (Gene Ontology, GO_0044413)
response to glycoside: ATP1A1, ATP1A2, ATP1A3
  Any process that results in a change in state or activity of a cell or an organism (in terms of movement, secretion, enzyme production, gene expression, etc.) as a result of a glycoside stimulus. (Gene Ontology, GO_1903416)
response to genistein: CYP11A1, UGT3A2
  Any process that results in a change in state or activity of a cell or an organism (in terms of movement, secretion, enzyme production, gene expression, etc.) as a result of a genistein stimulus. (Gene Ontology, GO_0033595)
regulation of n-terminal protein palmitoylation: HHATL
  Any process that modulates the rate frequency or extent of the covalent attachment of a palmitoyl group to the N-terminal amino acid residue of a protein. (Gene Ontology, GO_0060254)
histamine biosynthetic process: HDC, PRG3
  The chemical reactions and pathways resulting in the formation of histamine, a physiologically active amine, found in plant and animal tissue and released from mast cells as part of an allergic reaction in humans. (Gene Ontology, GO_0001694)
ubiquitin-dependent smad protein catabolic process: RNF111, SMURF1, SMURF2, STUB1, TGFB1I1, WNT1
  The chemical reactions and pathways resulting in the breakdown of SMAD signaling proteins by ubiquitination and targeting to the proteasome. (Gene Ontology, GO_0030579)
response to diuretic: PPARG
  Any process that results in a change in state or activity of a cell or an organism (in terms of movement, secretion, enzyme production, gene expression, etc.) as a result of a diuretic stimulus. A diuretic is an agent that promotes the excretion of urine through its effects on kidney function. (Gene Ontology, GO_0036270)
regulation of anagen: WNT10B
  Any process that modulates the frequency, rate or extent of anagen, the growth phase of the hair cycle. (Gene Ontology, GO_0051884)
response to statin: ENG, PPARGC1A
  Any process that results in a change in state or activity of a cell or an organism (in terms of movement, secretion, enzyme production, gene expression, etc.) as a result of a statin stimulus, a compound that inhibits HMG-CoA reductases. (Gene Ontology, GO_0036273)
luteinizing hormone signaling pathway: EREG, LHCGR
  The series of molecular signals mediated by luteinizing hormone. (Gene Ontology, GO_0042700)
nitric oxide homeostasis: CAV1
  A homeostatic process involved in the maintenance of an internal steady state of nitric oxide within an organism or cell. (Gene Ontology, GO_0033484)
